Organism: Mus musculus
Source: miEAA, GO Annotations indirect mature

microRNAs (65):
mmu-miR-106b-5p mmu-let-7e-5p mmu-miR-10b-5p mmu-miR-709 mmu-miR-122-5p mmu-miR-467f mmu-miR-697 mmu-miR-466i-3p mmu-miR-29a-3p mmu-miR-202-3p mmu-miR-1953 mmu-miR-449a-5p mmu-miR-363-5p mmu-let-7d-5p mmu-miR-126a-5p mmu-miR-291a-3p mmu-miR-329-3p mmu-miR-295-3p mmu-miR-451a mmu-miR-185-5p mmu-miR-362-3p mmu-miR-10a-5p mmu-miR-5135 mmu-miR-93-5p mmu-let-7i-5p
mmu-miR-450b-3p mmu-miR-150-5p mmu-miR-106a-5p mmu-miR-679-5p mmu-miR-468-3p mmu-miR-669f-3p mmu-miR-466f-3p mmu-miR-3473a mmu-miR-466o-3p mmu-miR-17-5p mmu-miR-24-3p mmu-miR-665-3p mmu-miR-20a-5p mmu-miR-20b-5p mmu-miR-302b-3p mmu-miR-3100-5p mmu-miR-3082-5p mmu-miR-125a-5p mmu-miR-706 mmu-miR-882 mmu-miR-302d-3p mmu-miR-1961 mmu-let-7g-5p mmu-miR-302a-3p mmu-miR-9-5p
mmu-miR-695 mmu-miR-294-3p mmu-miR-3104-5p mmu-let-7f-5p mmu-miR-98-5p mmu-miR-466m-3p mmu-let-7a-5p mmu-miR-350-3p mmu-miR-339-5p mmu-miR-717 mmu-let-7c-5p mmu-miR-146a-5p mmu-let-7b-5p mmu-miR-3097-3p mmu-miR-696

microRNA set: positive regulation of cellular respiration (GO:1901857)
